Transcription factor: ZNF100 (zinc finger protein 100)
Species: Homo sapiens
Database: ChEA3 tissue library, lymphatic
Content: genes co-expressed with the factor in samples of this tissue

Co-expressed genes (300):
ZNF726, CENPC, SHPRH, ZNF708, DCLRE1C, PPIP5K2, MIS18BP1, ABHD18, MTBP, TBCK, GPALPP1, LDHAL6CP, ZKSCAN3, RP11-111M22.2, HTN3, C1GALT1, ZNF660, N4BP2, ESCO1, RAB3IP, ZNF493, ATF7IP, PHIP, ZNF66, ZNF585A,
ZNF527, ZNF674, VTI1A, CEP135, ZNF737, CCDC91, AC008072.1, RP11-454F8.2, ZNF253, SCAF11, ZNF121, CTD-2179L22.1, ZNF141, ZNF776, ZNF557, LNPEP, L2HGDH, ZNF678, SPICE1, CCDC90B, NEMF, ZNF626, LINC02898, ZNF268, SLC3A1,
RESF1, ZNF573, POLH, POU5F2, TCEANC2, RAD51B, ZNF568, ZNF644, SP100, TMEM68, AQR, ACTR3C, ZCCHC4, ZNF430, MORC3, ATAD2B, REV3L, ANKRD44, PARP11, ZNF790, AC092881.1, C4orf36, TRDMT1, AC141586.5, ZNF724,
ZNF33A, ZNF714, ZNF285, CTD-2561J22.2, GVINP1, AFG2A, PCDHB1, DNAJC16, KRABD5, IREB2, NCOA3, ARID4B, ZNF207, ZNF407, ZNF85, AKAP9, WDPCP, CHD9, CRYBB2P1, RP11-102M11.1, WFDC11, PIBF1, SBNO1, UBR1, RBM28,
KCNV1, VPS13B, PCDHA9, ASCC1, SP4, CNTRL, CEP97, ZNF81, XRCC2, SUMO4, ZNF233, RP11-402K9.1, ZNF615, MMS22L, KLHL28, SAMD9, SIKE1, AC008565.1, ZNF567, CPAP, EPPIN, PGBD2, UBA6, ZNF492, ZNF292,
TYW5, CPSF2, TRAPPC11, ZNF350, XIAP, ZNF826P, ZNF33B, ANKRD12, SLC24A2, AFF3, NHLRC3, TRPM7, GS1-124K5.2, GPR18, DDX6, ZNF107, PDS5B, ZNF432, KAT7, LRRTM4, ATF7IP2, GPR83, ZNF654, AC013264.1, ZNF480,
MED17, YAF2, PPP5D1P, C11orf65, RBL1, GDAP2, ZNF148, JMJD1C, PPHLN1, PCDHGA8, TMEM78, MAB21L3, ZNF606, TRNT1, KDM4C, DDHD1, BPTF, UEVLD, EMSY, ZNF800, C2orf81, ZNF808, SRFBP1, GIT2, METTL25,
RP11-526D8.11, KRR1, ATRX, EXOC8, NPIPB9, XRN1, CCDC7, CEP43, SHOC2, PDE12, BCLAF1, SDAD1, TRA2B, ARL17B, SUV39H2, KDM5A, REXO1L1P, FANCM, ZNF333, ZNF880, SCLT1, SRBD1, RP11-307A17.2, TUT4, SCAPER,
PHC3, HELZ, LIN54, UTP23, THAP5, MBD5, ZNF43, ZNF234, ZKSCAN5, RBM41, CYSLTR1, XRCC4, NPAP1, PTER, LRRC57, UTY, DOCK2, CCDC144BP, ZNF836, PRORP, TRIM34, CYB5R5, ATP9B, IARS2P1, TASL,
RP11-288H12.3, ECD, ZNF670-ZNF695, ZNF441, APLF, BRCA2, LDAH, ZSCAN25, ARHGAP15, TNFAIP8, RP11-705C15.2, SYNRG, TDP1, THOC2, DOCK11, ACSBG1, TTC17, TECRL, SMAD2, LRRC34, ATG12, RC3H1, RP11-157K17.5, USP15, CYB5R4,
ZNF257, AGO3, NCOA2, ZNF546, ZNF37BP, TAS2R19, ZNF879, ZNF16, TLR1, CMTR2, RP11-169L17.3, RP11-2J18.1, WDR33, EEF1A1P3, MBNL1, CTD-2542C24.2, MACC1, STAP1, XKR9, ZSCAN30, SPINK9, NEK1, FBXO38, TMEM182, SPG11,
RP5-1198O20.5, SP140L, TUT7, G2E3, MEIOC, ZFP3, ETNK1, RPAP3, BLTP1, SPC25, PDE6A, CNOT2, WBP2NL, FOXN2, ZNF138, ARL14EP, C17orf75, RP11-290L7.5, ZMYM5, ARID4A, SUCLG2P4, RP11-333E13.4, ICE2, ZNF484, CFAP97D1
